Transcription factor: Sox6 (SRY-box transcription factor 6)
Organism: Rattus norvegicus
Source: UniBind robust binding sites
Method: ChIP-seq peaks with a well-placed motif match, within 1000 bases of a transcription start site

Genes with a site, most supported first (1321):
Cited2, ENSRNOG00000053323, Tent4a, Tiam2, Dynlt1, T2, Leng1, Myadm, Zfp444, U2af2, Fiz1, Isoc2a, Ppp6r1, Arhgap35, Dact3, Mill2, Mark4, Clasrp, Zfp428, Arhgef1, Mia, Numbl, Fbl, Plekhg2, Sipa1l3,
Ggn, Spred3, Aplp1, Proser3, ENSRNOG00000060188, Mir3569, Kmt2b, Cox6b1, Haus5, Tmem147, Kctd15, Ctu1, Nr1h2, Ptov1, Prr12, Rps11, Trpm4, Hrc, Cyth2, ENSRNOG00000011895, Tmem86a, Nipa1, Peg12, Chd2, ENSRNOG00000051039,
ENSRNOG00000051426, Akap13, Vps33b, Hddc3, Furin, Zscan2, Sec11a, Mex3b, Crebzf, Rab30, Serpinh1, Spcs2, Xrra1, Nup98, Pgap2, ENSRNOG00000042292, Akip1, Wee1, Sbf2, C1h11orf58, Sox6, Cdr2, Mfsd13b, AC103221.1, Mettl9,
ENSRNOG00000057696, Zfp629, Zfp668, ENSRNOG00000019585, Lhpp, Fam53b, Ctbp2, Edrf1, Dusp8, Dhcr7, Chka, Rbm4b, Rbm14, Mrpl11, Banf1, Eif1ad, Cfl1, Fam89b, Frmd8, Vps51, Sf1, Rcor2, Fads2, Tmem132a, Ccdc86,
Mrpl16, Psat1, ENSRNOG00000055431, ENSRNOG00000058389, Zfand5, Rfx3, Cdc37l1, Rln1, ENSRNOG00000053699, Ppp1r3c, Pik3ap1, AC096301.1, Arhgap19, Frat2, Scd2, Lzts2, Sh3pxd2a, Mxi1, ENSRNOG00000013993, ENSRNOG00000003151, ENSRNOG00000045696, Tfap4, Flywch1, Tbl3, Tekt4,
Mettl26, Snrnp25, ENSRNOG00000054610, Maml1, Aff4, ENSRNOG00000061210, Sparc, Sap30l, Cnot8, Trim11, Gjc2, Llgl1, Usp22, Aldh3a2, Ctc1, Aloxe3, Fxr2, Eif4a1, Polr2a, Plscr3, Ppp1r2l1, Neurl4, Dph1, ENSRNOG00000022502, ENSRNOG00000035537,
LOC120095360, Tmem97, Wsb1, ENSRNOG00000056575, ENSRNOG00000021685, Heatr6, ENSRNOG00000055105, ENSRNOG00000053959, ENSRNOG00000058438, LOC120095489, ENSRNOG00000057333, ENSRNOG00000059657, ENSRNOG00000060466, Vezf1, Nme1, Ankrd40cl, Acsf2, Spop, Zfp652, Med1, Zpbp2, Cdc6, Igfbp4, Smarce1, Krtap2-4l1,
Cnp, ENSRNOG00000052682, Coasy, ENSRNOG00000051179, Rpl27, ENSRNOG00000059976, Rdm1, ENSRNOG00000056256, ENSRNOG00000057955, Etv4, Kif18b, Tanc2, Limd2, Ftsj3, Psmc5, ENSRNOG00000051542, Snora50c, Kpna2, Bptf, Helz, Map2k6, Cdc42ep4, LOC120095402, Gprc5c, Nat9,
Smim5, H3f3b, Prpsap1, Sphk1, Sec14l1, Tmc6, Cep295nl, ENSRNOG00000003148, Cbx2, Cep131, ENSRNOG00000058777, Mrpl12, Arhgdia, Pycr1, ENSRNOG00000050315, Fasn, Cybc1, Narf, Wdr45b, Znf750, Hspa13, Nrip1, AABR07033287.1, Cxadr, Btg3,
C11h21orf91, Adamts5, Usp16, Sod1, Ifnar1, Itsn1, Cryzl1, Cbr3, Ttc3, Pigp, Cd96, Boc, ENSRNOG00000047784, Zbtb20, Gramd1c, Lrrc58, Fstl1, Fam162a, Mix23, Muc13, Dlg1, Lsg1, Tmem44, Mb21d2, P3h2,
Masp1, Eif2b5, ENSRNOG00000053208, Hira, Mrpl40, Ufd1, Cldn5, Septin5, Comt, Txnrd2, Tango2, Dgcr8, Ranbp1, Trmt2a, Dgcr6, Slc25a1, Thap7, Klhl22, Yars2, N4bp2l2, Rfc3, Zfp358, Fcer2, Lrrc8e, Hsph1,
Hmgb1, Cdk8, Bud31, Pdap1, Baiap2l1, Bri3, Cyth3, Rac1, Daglb, Kdelr2, ENSRNOG00000059466, Fscn1, Actb, ENSRNOG00000054485, Wipi2, Mad1l1, Dnaaf5, Zfp68, Zfp157, Dhrsx, Asmtl, Akap17a, Zkscan1, Zscan21, Actl6b,
Serpine1, Cux1, Orai2, Ywhag, Baz1b, Abhd11, Limk1, Eif4h, Clip2, Gtf2i, Nupr2, Ubc, Zcchc8, ENSRNOG00000056739, Rnf34, Anapc5, Acad10, Brap, ENSRNOG00000051966, Sirt4, C12h12orf43, Tchp, Kctd10, Alkbh2, Lhfpl7,
Hps4, Kdsr, Serpinb8, Tsn, Clasp1, LOC120096423, Ptpn4, Ccnt2, Pfkfb2, Prelp, LOC148001616, Timm17a, Shisa4, Inava, Glrx2, LOC120096437, Colgalt2, Ier5, Mr1, Xpr1, Acbd6, Soat1, Cacybp, LOC120096380, Rabgap1l,
Rc3h1, ENSRNOG00000002896, Vamp4, ENSRNOG00000052673, Sft2d2, Pou2f1, Pogk, Uck2, Ddr2, Atf6, ENSRNOG00000059725, Dusp12, Tomm40l, Ndufs2, Igsf9, Fh, Sdccag8, ENSRNOG00000004553, Hnrnpu, Eif3e, Enah, Tp53bp2, Hlx, Mtarc1, Rab3gap2,
Tgfb2, Ptpn14, Nek2, LOC120096441, Cr1l, Ppp2r3b, Mtf2, Spp1, Hsd17b11, Mrps18c, Helq, Enoph1, Hnrnpdl, Ccng2, Ccni, Uso1, G3bp2, Ythdc1, U1, Fip1l1, Dcun1d4, Cnga1, Atp10d, ENSRNOG00000002553, Ugdh,
Klhl5, Tbc1d19, Pi4k2b, Cytl1, Cfap184, Rnf4, Nelfa, Smtn, Nf2, Xbp1, Ddx56, Ppia, H2az2, Ccm2, Spred2, ENSRNOG00000054503, Rab1a, Slc1a4, Sertad2, Peli1, Ahsa2, ENSRNOG00000053274, Rtn4, Erlec1, Dlg5,
Sec24c, Mrps16, Nudt13, Rtraf, Thrb, Top2b, Pdhb, Ddhd1, ENSRNOG00000049130, Exoc5, Ap5m1, Mettl17, Arhgef40, Mettl3, Bcl2l2, Cmtm5, Zfhx2, ENSRNOG00000051120, Cab39l, ENSRNOG00000060223, Spata13, Mtmr9, Stc1, Egr3, Sorbs3,
Xpo7, Nudt15, Sucla2, Tpt1, Kctd4, Mtrf1, Wbp4, Tm9sf2, Dennd6a, Arf4, Dux4, Wnt5a, Selenok, Tkt, ENSRNOG00000052302, Ercc6, Mapk8, ENSRNOG00000059118, Eps15l1, ENSRNOG00000056213, Ano8, Rpl18a, Rex1bd, Comp, Homer3,
Lzts1, Tma16, Aadat, Sap30, ENSRNOG00000013228, Aga, Wwc2, Cdkn2aip, Cfap97, Sorbs2, Tlr3, Mtmr7, ENSRNOG00000061819, Vps37a, Cnot7, Micu3, Tusc3, Dlc1, Lonrf1, Prag1, ENSRNOG00000054214, Tti2, Rnf122, ENSRNOG00000054486, ENSRNOG00000015568,
Fgfr1, Adam9, Gpat4, Kat6a, ENSRNOG00000054572, Polb, Slc20a2, Smim19, Slc25a15, Atp11a, ENSRNOG00000061436, ENSRNOG00000035467, Mir3074, ENSRNOG00000035576, Prxl2c, Ctsl, Tut7, Hnrnpk, ENSRNOG00000052412, ENSRNOG00000033993, Uimc1, Cltb, Kiaa1191, LOC120097987, Rnf144b,
Nhlrc1, Nup153, Edn1, Nedd9, Mcur1, Riok1, Cage1, LOC120098054, Cdkal1, Hist1h2af, ENSRNOG00000050478, ENSRNOG00000055946, ENSRNOG00000059949, ENSRNOG00000045646, ENSRNOG00000049649, ENSRNOG00000052593, ENSRNOG00000046636, ENSRNOG00000021198, ENSRNOG00000056989, H1f4, ENSRNOG00000049198, ENSRNOG00000050933, ENSRNOG00000053374, Btn1a1, ENSRNOG00000059570,
ENSRNOG00000053408, ENSRNOG00000058444, Zscan12, Mrpl32, Psma2, Tbce, ENSRNOG00000061735, Pfkfb3, Prpf18, Cabyr, Osbpl1a, Kctd1, Zfp397, Zfp24, Rprd1a, Slc39a6, Elp2, ENSRNOG00000020467, Epb41l4a, Fam13b, Nme5, Brd8, Kif20a, Hspa9, ENSRNOG00000059564,
Matr3, Spata24, ENSRNOG00000060829, Vault, ENSRNOG00000047174, Pcdha3, ENSRNOG00000027469, Pcdhb15, Pcdhb16l, ENSRNOG00000019799, Rnf14, LOC120098448, Rbm27, Ccdc112, Fem1c, Cdo1, Zfp608, Gramd2b, Smim3, ENSRNOG00000054836, Il17b, Pcyox1l, Sh3tc2, Sec11c, Prelid3a,
Psmg2, Cep76, Tcf4, Mbd2, Mex3c, Mbd1, Smad7, Zfp516, Ptgr3, Cyb5a, Pdp2, Nae1, Lonp2, Dnaja2, Gpt2, Hdip1, Elmod2, ENSRNOG00000035644, Rad23a, Fbxl8, Atp6v0d1, ENSRNOG00000052379, Zfp90, Sntb2, ENSRNOG00000061467,
Wwp2, Map1lc3b, Afg3l1, C19h1orf198, ENSRNOG00000019773, Cast, Rhobtb3, Arrdc3, Edil3, Hapln1, Atg10, Serinc5, Zbed3, Cdk7, Paip1, Fyb1, Golph3, Myo10, ENSRNOG00000056592, Marchf6, Cmbl, Zfp455, ENSRNOG00000033449, Zfhx4, Pde7a,
Cp, Hltf, Nceh1, Tmem212, ENSRNOG00000051777, Nudt6, Afg2a, Larp1b, Pcdh18, Slc7a11, Dclk1, Rnf13, ENSRNOG00000052809, ENSRNOG00000054441, Shox2, AABR07011697.1, Fnip2, ENSRNOG00000051581, Hdgf, Lmna, Syt11, Rusc1, Scamp3, Efna1, ENSRNOG00000054024,
Ube2q1, Nup210l, Ilf2, S100a3, S100a4, S100a6, S100a10, ENSRNOG00000052421, Golph3l, Ciart, Plekho1, Hist1h4m, ENSRNOG00000059093, ENSRNOG00000060366, LOC120101161, ENSRNOG00000051920, ENSRNOG00000060441, Txnip, AABR07012592.1, Igsf3, Hipk1, Magi3, Slc16a4, Atxn7l2, Bcar3,
Gar1, Hadh, Cyp2u1, Papss1, Cxxc4, Bdh2, Lmo4, Dnajb4, Fubp1, Pigk, Wls, Dhx16, Tubb5, Ddr1, ENSRNOG00000054031, Snord48, Rps18, ENSRNOG00000028505, Stk38, Zfand3, S100b, Gstt1, Lrrc75b, Reep3, Dnajc12,
Lims1, Asf1a, Marcks, Lama4, ENSRNOG00000059255, U3l5, Cdk19, Cd24, Zmynd19, Nrarp, Tubb4b, Sapcd2, Ptgds, Traf2, Tmem141, Camsap1, ENSRNOG00000057097, Sec16a, Agpat2, ENSRNOG00000054612, LOC134478804, LOC120102096, Gtf3c5, Ntmt1, Ptges2,
Ptrh1, Ttc16, Rbm18, Mrrf, Acvr2a, LOC120102058, Marchf7, Cobll1, Stk39, Fastkd1, Atp5mc3, Prkra, Itgav, Calcrl, Ctnnd1, ENSRNOG00000045557, P2rx3, Ssrp1, Arfgap2, Iftap, Caprin1, Hipk3, Qser1, Prrg4, Kif18a,
Ccdc34, Fmn1, Arhgap11a, ENSRNOG00000058999, Bmf, Chp1, Exd1, Tmem62, Pdia3, Catsper2, Shc4, Secisbp2l, Gabpb1, Zc3h8, Idh3b, Mkks, Slx4ip, Btbd3, Gins1, ENSRNOG00000053808, Necab3, Src, ENSRNOG00000051892, Chd6, ENSRNOG00000045650,
Wfdc2, Acot8, Zswim3, Zmynd8, ENSRNOG00000058835, Cse1l, Adnp, Adrm1, Cables2, Ppdpf, Abcf2, Kmt2e, Dnajc2, Gsap, Phtf2, ENSRNOG00000062227, Sema3d, Cyp51, Krit1, Pdk4, Slc25a13, Sem1, Dlx5, Thsd7a, Foxp2,
Capza2, ENSRNOG00000058677, Ing3, ENSRNOG00000005698, Gpr37, LOC120102673, Grm8, Snd1, ENSRNOG00000007392, Smo, Klhdc10, Cep41, Mest, Cald1, Tmem140, Wdr91, Fam180a, Kiaa1549, ENSRNOG00000013944, Fmc1, Tas2r139, Tcaf1, Tpk1, Ezh2, Y_RNA,
Pdia4, Zfp775, Tra2a, Ccdc126, Pals2, Cbx3, Skap2, Hibadh, Fkbp14, Kbtbd2, Lancl2, Fam13a, Smarcad1, Gadd45a, Rnf103, Kdm3a, Mrpl35, Tmem150a, ENSRNOG00000042499, Vax2, ENSRNOG00000014092, Smyd5, Pcyox1, Tia1, Pcbp1,
ENSRNOG00000059100, LOC120102638, Antxr1, Copg1, Tpra1, Tmem43, Chchd4, Xpc, Lsm3, Frmd4b, Edem1, Srgap3, Vhl, Vgll4, Raf1, Zfp422, Zfp637, Csgalnact2, Bms1, Erc1, Tmem121b, Bcl2l13, Pex26, Slc6a12, ENSRNOG00000037188,
Mrpl51, Plekhg6, Rnu6-212, Kcna6, Parp11, Tspan11, Etv6, AABR07062350.1, ENSRNOG00000045840, Mgp, Etnk1, Sox5, Dnai7, Ints13, Fgfr1op2, Sinhcaf, Terf1, ENSRNOG00000057247, Cpa6, ENSRNOG00000058921, Tox, Rab2a, ENSRNOG00000015004, Gem, Decr1,
Mmp16, Tstd3, Manea, Epha7, Ankrd6, Pnrc1, Zfp292, Mob3b, Aptx, Dnajb5, ENSRNOG00000059138, Gne, Rnf38, ENSRNOG00000050061, Tmeff1, ENSRNOG00000055665, Hsdl2, Kiaa1958, ENSRNOG00000017047, C5h9orf43, ENSRNOG00000055277, Tmem268, Megf9, Snapc3, Psip1,
ENSRNOG00000006335, ENSRNOG00000051484, Pde4b, Slc35d1, Yipf1, Txndc12, Cmpk1, Pik3r3, ENSRNOG00000059272, ENSRNOG00000061093, Kdm4a, Trappc3, Ago1, Zbtb8os, Rbbp4, Bsdc1, Khdrbs1, Pef1, Pum1, Srsf4, LOC120103286, Rcc1, Pdik1l, Pafah2, Stmn1,
ENSRNOG00000045542, Maco1, ENSRNOG00000054390, ENSRNOG00000060917, Pdpn, Dhrs3, Casz1, Kif1b, Gnb1, Ube2j2, Ttc39d, Srsf7, ENSRNOG00000056625, Ppm1b, ENSRNOG00000015415, Ston1, ENSRNOG00000061970, Alkbh8, Yipf4, ENSRNOG00000052357, Agbl5, Selenoi, Rab10, Ncoa1, Laptm4a,
ENSRNOG00000056615, Trib2, Rrm2, ENSRNOG00000057498, Mboat2, Id2, Dld, Hbp1, Nampt, Tspan13, Bzw2, Ankmy2, Agmo, Etv1, Zfp277, Dnajb9, G2e3, Scfd1, ENSRNOG00000054722, ENSRNOG00000060445, ENSRNOG00000061201, Psma6, Foxa1, ENSRNOG00000046615, ENSRNOG00000048912,
ENSRNOG00000058083, Tmx1, Dact1, Dhrs7, Rhoj, Esr2, Zbtb25, Zbtb1, Rps17l1, Plekhg3, LOC120093305, Med6, ENSRNOG00000054814, Bbof1, Cep128, Zc3h14, ENSRNOG00000060126, Foxn3, Efcab11, Dglucy, Itpk1, Bdkrb1, ENSRNOG00000058735, Gskip, ENSRNOG00000051719,
Ppp2r5c, Zbtb42, Brf1, Mta1, Sp4, Pros1, Cnpy2, Ankrd52, Pa2g4, Erbb3, Cdk2, Pmel, Dgka, Tmem198b, Dnajc14, Znf431l4, Sirt6, Tle6, Fzr1, Pias4, Sgta, Oaz1, Dot1l, Mob3a, Csnk1g2,
Rexo1, Tcf3, Mex3d, Apc2, Ndufs7, Pwwp3a, ENSRNOG00000015999, Med16, ENSRNOG00000052058, Tmem259, ENSRNOG00000061260, Palm, Polrmt, C2cd4c, Plpp2, Akap8l, ENSRNOG00000062306, LOC120093915, Marchf2, Rab11b, Bpifc, Rtcb, Pwp1, Nuak1, Tdg,
Uqcc6, Ttc41, Hsp90b1, ENSRNOG00000049093, Mybpc1, Vezt, Fgd6, Ndufa12, Ube2n, Epyc, Acss3, Nav3, Csrp2, Zdhhc17, Phlda1, Cct2, Yeats4, Cpsf6, Mdm2, Slc35e3, Saxo6, Rassf3, Hmga2, ENSRNOG00000035642, ENSRNOG00000054306,
Mtdh, LOC120093927, Fbxo43, ENSRNOG00000058442, Ywhaz, Zfp706, Ncald, Dpys, Eny2, Nudcd1, Ebag9, ENSRNOG00000058219, Tnfrsf11b, Ntaq1, Atad2, Mtss1, Trib1, ENSRNOG00000029292, ENSRNOG00000055178, ENSRNOG00000061402, St3gal1, ENSRNOG00000035611, Dennd3, Ly6l, Zfp41,
Rhpn1, Oplah, Bop1, Adck5, ENSRNOG00000060996, C1qtnf6, ENSRNOG00000057757, Lgals1, Kdelr3, Ddx17, Rpl3, Snord43, ENSRNOG00000059190, Mrtfa, Ndufa6, Pacsin2, Tspo, Kiaa0930, Dennd6b, Gxylt1, Arid2, Hdac7, ENSRNOG00000060728, Dnajc22, Dip2b,
Csrnp2, ENSRNOG00000051446, Krt79, Rarg, Aaas, Sp7, Hoxc10, Hnrnpa1, Tmem123, Maml2, Slc36a4, ENSRNOG00000020368, Ilf3, Dpagt1, Trappc4, Rps25, Rexo2, Exph5, Ireb2, Isl2, Rcn2, Hmg20a, Peak1, ENSRNOG00000060961, Clk3,
Stoml1, Nptn, Smad6, Parp16, Oaz2, Rps27l, ENSRNOG00000055029, Adam10, Tcf12, Nedd4, Prtg, Mapk6, ENSRNOG00000058555, Cox7a2, Cdc50a, Zic4, Plod2, Amotl2, Wdr82, Acy1, Pcbp4, Hyal1, Lsmem2, ENSRNOG00000019932, Ip6k2,
Setd2, Nradd, LOC120094403, Trak1, Klhl40, Zfp105, ENSRNOG00000033473, Kdm4b, Dpp9, Mpnd, Yju2, Unc5cl, Ubr2, ENSRNOG00000022566, Tbcc, Rpl7l1, Pex39, Srf, Cul9, Hsp90ab1, Slc35b2, Nfkbie, ENSRNOG00000019958, C9h6orf141, Mcm3,
ENSRNOG00000028087, Lmbrd1, Ptp4a1, Fam168b, Tsga10, Txndc9, Chst10, ENSRNOG00000055944, Map4k4, ENSRNOG00000038911, Mrps9, Ecrg4, Mettl21c, Poglut2, Ercc5, Nab1, Stat1, ENSRNOG00000052194, Rftn2, Satb2, Clk1, Als2, Sumo1, Fam117b, Cyp20a1,
Plekhm3, Acadl, Lancl1, Fn1, AABR07068042.1, Mreg, ENSRNOG00000054184, ENSRNOG00000061106, ENSRNOG00000061528, ENSRNOG00000057887, Agfg1, ENSRNOG00000054773, Trip12, Fbxo36, Slc16a14, Ptma, Kcnj13, Sh3bp4, Ing5, ENSRNOG00000053724, Ppip5k2, Gin1, Tgif1, Smchd1, Ddx3x,
Usp9x, Ftsj1, Ribc1, Smc1a, Kdm5c, Pcyt1b, Nono, Taf1, Pin4, Tspan6, Prps1, Capn6, ENSRNOG00000061621, ENSRNOG00000052130, Dkc1, Fam3a, Rpl10, Flna, Hcfc1, Bcap31, Abcd1
